A172
Homo sapiens, Enrichr library ARCHS4 Cell-lines

Set type: genes most highly and specifically expressed in a cell line or tissue across uniformly processed public RNA-seq samples
Resource: http://amp.pharm.mssm.edu/archs4

Genes (2393):
AADAC, AADACL3, AADACP1, AANAT, ABCA1, ABCD1P5, ABHD17AP3, ABHD17AP6, ABHD8, ABL2, ABLIM2, ABLIM3, ACCSL, ACOT9, ACP4, ACP5, ACSBG2, ACTB, ACTG1, ACTG1P13, ACTG1P22, ACTN3, ACTN4, ACTP1, ACTR1A,
ACVRL1, ADAM12, ADAM19, ADAM23, ADAM7, ADAM9, ADAMTS10, ADAMTS12, ADAMTS16, ADAMTS6, ADAMTS7, ADAMTSL1, ADAP1, ADCY1, ADCY8, ADD2, ADGRA1, ADGRA2, ADGRB2, ADGRE1, ADGRE5, ADGRF4, ADGRG1, ADGRL2, ADGRL3,
ADH5P3, ADORA1, ADORA2B, ADORA2BP1, ADRA1B, ADRA1D, ADRM1, AFAP1, AGAP2, AGKP1, AGPAT2, AGPAT3, AGPAT5, AGT, AHNAK, AHNAK2, AIFM1P1, AIG1P1, AIMP1P2, AIMP2, AK1, AK5, AKAP12, AKAP6, AKAP8P1,
AKIRIN1P2, AKR1B1P1, AKR1C6P, AKT3, ALDH16A1, ALDH3B1, ALG3P1, ALK, ALPK2, ALX4, AMFR, AMIGO2, AMOTL2, AMPH, AMTN, AMZ1, ANGPTL7, ANK1, ANK2, ANKRD1, ANKRD10, ANKRD13A, ANKRD2, ANKRD30B, ANKRD30BL,
ANKRD30BP1, ANKRD36BP1, ANKRD63, ANKRD7, ANLN, ANO1, ANO2, ANO3, ANO6, ANTKMT, ANTXR1, ANTXR2, ANXA1, ANXA2, ANXA5, ANXA6, ANXA8, ANXA8L1, AOAH, AP1M1, AP1S2, AP2M1, AP3D1, APBA2, APBB1,
APCDD1L, APLP1, APOBEC3H, APOL3, APOOP5, AQP1, ARHGAP18, ARHGAP23, ARHGAP23P1, ARHGAP31, ARHGAP36, ARHGEF4, ARHGEF40, ARID3C, ARL14EPL, ARL2BP, ARL4C, ARL5AP3, ARL6IP1, ARMC9, ARMCX1, ARMCX2, ARNT2, ARPC1A, ARPC1B,
ARPC2, ARSD, ARSI, ARSJ, ART2P, AS3MT, ASB5, ASB9, ASIC5, ASPHD2, ASPN, ATE1OSP, ATL1, ATL3, ATOH8, ATOSB, ATP10D, ATP5MC1P1, ATP6V0A4, ATP6V0E1P1, ATP6V1G3, ATP8A2, ATP8B1, ATP8B2, ATRNL1,
AVEN, AVPR2, AXL, B3GALNT1, B3GALT2, B3GAT1, B3GNT9, B4GALNT1, B4GALT6, BAALC, BACE2, BAD, BAGE2, BAIAP2, BCAN, BCAR1, BCAR3, BCHE, BCO1, BDKRB1, BDKRB2, BDNF, BEND2, BEND6, BEND7P1,
BFSP1, BIN1, BLID, BMAL2, BMP1, BMP7, BMS1P12, BMS1P21, BNC2, BNIP3P13, BNIP3P16, BNIP3P17, BNIP3P40, BNIP3P8, BOC, BOLA2P3, BRAT1, BRSK2, BSCL2, BTBD10, BTF3P14, BTG4, BTNL10P, BTNL2, BUB1B-PAK6,
C11orf16, C1orf94, C1QL1, C1QL4, C1QTNF1, C1QTNF2, C1QTNF8, C1R, C1S, C2CD4C, C7orf57, CA10, CA15P2, CAB39P1, CABYRP1, CACNA1C, CACNA2D3, CACNG4, CACNG6, CACYBPP1, CADM3, CADM4, CALB2, CALCR, CALHM2,
CALHM3, CALM1P1, CALM2, CALML3, CALML5, CALR, CALU, CAMK1, CAMK1G, CAMK2A, CAMK4, CAMSAP2, CANX, CAPG, CAPN2, CAPN5, CAPNS1P1, CAPNS2, CAPSL, CARD11, CARD16, CASQ1, CASTOR1, CATSPER1, CAV1,
CAV2, CAV3, CAVIN1, CAVIN2, CBLN2, CBR3, CBY3, CCDC102A, CCDC54, CCDC74A, CCDC74B, CCDC80, CCDC85A, CCDC85B, CCDC89, CCIN, CCKAR, CCL17, CCL2, CCL24, CCL26, CCM2, CCN3, CCN4, CCNA1,
CCND1, CCND3P1, CCNJL, CCNQ, CCNQP1, CCSER2, CCT3, CD109, CD151, CD177, CD177P1, CD1D, CD276, CD300C, CD44, CD59, CD70, CD99, CD99L2, CDC42EP3, CDC42EP5, CDC42P3, CDCA7L, CDCP2, CDH10,
CDH11, CDH13, CDH2, CDH4, CDK14, CDK18, CDK5R2, CDK6, CDKN1A, CDKN1C, CDR1, CDRT15L2, CDRT15P1, CDY4P, CEACAMP10, CEACAMP11, CEACAMP9, CEMIP, CEND1, CENPB, CEP170, CEP295NL, CEP55, CEP97, CERCAM,
CERKL, CETN4P, CFAP45, CFAP46, CFAP47, CFAP77, CFL1P7, CGB3, CGB5, CGB7, CGB8, CH25H, CHD5, CHIAP3, CHIC1, CHIT1, CHLSN, CHN1, CHPF, CHRM3, CHRM4, CHRNA4, CHRNA9, CHST1, CHST14,
CHST3, CHST4, CHSY3, CIAO2AP1, CIART, CICP10, CICP12, CIDEA, CIMAP1A, CITED2, CKAP4, CLCN4, CLCP2, CLDN10, CLDN14, CLEC12B, CLEC18C, CLEC19A, CLEC2B, CLEC9A, CLIC3, CLIP2, CLIP3, CLIP4, CLMP,
CLN8, CLSTN2, CLTA, CLTB, CMKLR2, CMPK2, CNIH3, CNN2, CNP, CNPY4, CNRIP1, CNTN1, CNTN2, CNTN5, CNTN6, CNTNAP1, CNTNAP3P1, COL10A1, COL11A1, COL13A1, COL16A1, COL17A1, COL18A1, COL1A2, COL3A1,
COL4A1, COL4A2, COL5A1, COL5A2, COL5A3, COL6A1, COL6A2, COL6A3, COL7A1, COL8A1, COL8A2, COLEC10, COLGALT1, COPE, COPG1, COPRS, COPZ2, COTL1, COX6A1P3, COX6CP3, COX7B2, CPA1, CPA4, CPZ, CRACD,
CRACDL, CRAT, CREB3L1, CRIM1, CRIP2, CRIPTOP6, CRMP1, CRTAP, CSDC2, CSF1, CSF2, CSMD2, CSNK1A1, CSPG4, CSPG4P13, CSRNP3, CSRP1, CST6, CTAGE14P, CTBP2P5, CTBP2P7, CTF2P, CTNNA1, CTNNA1P1, CTRB2,
CTSB, CTSD, CTSO, CTSZ, CTXN1, CTXN2, CXADRP3, CXXC5, CYBRD1, CYCSP1, CYCSP28, CYCSP41, CYCSP6, CYLD, CYMP, CYP2A6, CYP2AC1P, CYP2T3P, CYP2U1, CYP4F24P, CYRIA, CYS1, CYSRT1, CYTH3, DACT1,
DAW1, DBH, DBIL5P2, DBN1, DBNL, DCAF8L2, DCBLD1, DCBLD2, DCDC2C, DCHS1, DCLK1, DCLK2, DDAH2, DDIT4L, DDO, DDR2, DDX10P1, DDX3Y, DDX60, DEFB108B, DEFB109B, DEFB109D, DENND2A, DENND2B, DES,
DGKG, DGKI, DGKZP1, DHRSX, DHX15, DHX58, DHX8, DIO2, DIP2C, DIRAS1, DIRAS3, DKK1, DKK3, DLL1, DMRT1, DMRT3, DMRTA1, DMRTA2, DNAAF5, DNAH11, DNAI3, DNAJA1P1, DNAJB1, DNAJC13, DNAJC19P1,
DND1P1, DNER, DNM1P38, DOCK10, DOCK2, DOK5, DOK7, DOLK, DPP7, DPRXP5, DPT, DPY19L1P2, DPYD, DPYSL2, DPYSL3, DPYSL4, DPYSL5, DRAXIN, DSE, DSG3, DST, DTX1, DUSP10, DUSP14, DUSP15,
DUSP23, DUSP4, DUSP5P1, DUTP1, DUTP4, DUX4L18, DUX4L37, DYNC2I2, DYNLT4, DYSF, DZIP1, DZIP1L, E2F1, EBF1, EBF4, EBI3, ECEL1P3, ECM1, ECSCR, EDA2R, EDDM3CP, EDIL3, EDN1, EDN2, EFCAB9,
EFEMP2, EFNA2, EFNB3, EGF, EGFR, EHD1, EHD3, EIF1AY, EIF2AK4, EIF3KP1, EIF4A1P11, EIPR1, ELAVL2, ELFN1, ELFN2, ELK3, ELMO2P1, ELN, ELOA2, ELOA3BP, ELOA3P, ELOCP22, EMP1, EN1, ENG,
ENO1P2, ENO1P3, ENO1P4, ENO4, ENPP7P1, ENPP7P12, ENPP7P14, ENPP7P4, ENPP7P6, ENSAP3, ENTR1P1, EPDR1, EPHA4, EPHB2, EPSTI1, EPYC, ERAP2, ERBIN, ERFE, ERI1, ERICH3, ERICH6, ESM1, ETS1, ETV7,
EVA1A, EVI2A, EVI5L, EXOC3L1, EXOC7P1, EXT2, EXTL3, EZR, F2R, F2RL2, F8, FAABTP, FABP4, FABP5P3, FABP7P1, FABP7P2, FADD, FADS2, FADS3, FAM131B, FAM133A, FAM149A, FAM167B, FAM171A1, FAM171A2,
FAM171B, FAM180A, FAM197Y6, FAM201B, FAM20C, FAM43A, FAM47A, FAM90A17, FAM90A24, FAM90A25P, FAM90A26, FAM90A2P, FAP, FAT2, FAT3, FBLIM1, FBLN1, FBLN7, FBN1, FBN2, FBP2, FBXL7, FBXW5, FCRL6, FCRLA,
FCRLB, FDPSP7, FEM1AP2, FEZ2, FEZF2, FGF1, FGF10, FGF12, FGF14, FGF2, FGF3, FGF7, FGFR1, FGFRL1, FH, FHOD3, FILIP1L, FJX1, FKBP9, FLCN, FLI1, FLII, FLNA, FLNB, FLNC,
FLT1, FLT4, FMN2, FMNL1, FMNL3, FMO2, FMO3, FNDC11, FNDC4, FOSL1, FOSL2, FOXA2, FOXC2, FOXD1, FOXF1, FOXG1, FOXL1, FOXL2, FOXN1, FOXS1, FPGS, FRMD4A, FRMD5, FRMD6, FRMPD4,
FRZB, FSCN1, FSCN1P1, FSCN2, FSD1, FST, FSTL1, FSTL3, FSTL5, FTCDNL1, FTH1P24, FTLP8, FUCA1P1, FUT7, FXYD6, FXYD6P2, FZD1, FZD2, FZD8, G3BP1, GABBR2, GABRA3, GABRB1, GABRG2, GABRR1,
GADD45B, GADD45G, GAGE12F, GAGE12G, GAGE13, GAL3ST3, GALNT18, GALNT9, GAP43, GAPDHP55, GAS2L1, GAS6, GASK1B, GATA4, GATA5, GBA1, GBP1, GBX2, GCNT2P1, GDF5, GDF6, GDPD2, GDPD5, GEM, GET3,
GFPT2, GFRA1, GFRA2, GGN, GIP, GIPC1, GJA1, GJB3, GJB6, GJC1, GJC2, GKN2, GLI2, GLIPR1, GLIPR1L1, GLIPR2, GLIS3, GLRB, GLS, GLTPD2, GMCL1P2, GNA11, GNAI1, GNAI2, GNAT2,
GNAT3, GNB4, GNG11, GNG12, GNG2, GNL3LP1, GOLGA7B, GOLGA8DP, GOLM1, GOLM2, GP1BB, GPA33, GPC1, GPC4, GPER1, GPIHBP1, GPM6A, GPNMB, GPR143, GPR156, GPR161, GPR162, GPR17, GPR176, GPR39,
GPR45, GPR55, GPR79P, GPRC5B, GPSM1, GPX8, GRAMD4P7, GRID1, GRIN2A, GSDMD, GSDME, GSN, GSPT2, GSTA9P, GSTP1P1, GSTT2, GTF2IP2, GTF2IP8, GTF2IRD1P1, GTF3AP1, GUCY1B1, GULP1, GXYLT1P3, GXYLT1P4, GXYLT1P6,
GYPC, H1-3, H1-5, H1-8, H2AB2, H2AC14, H2AC16, H2AC17, H2AC19, H2AC20, H2AC21, H2AC4, H2AZ2, H2BC10, H2BC14, H2BC17, H2BC3, H2BC6, H2BC9, H2BW2, H3-7, H3C1, H3C11, H3C12, H3C13,
H3C14, H3C15, H3C3, H3C7, H3P4, H4C1, H4C13, H4C14, H4C2, H4C4, HABP4, HACD1, HAPLN1, HCG4P3, HCN2, HCN4, HCRTR2, HDAC9, HDC, HDGFP1, HDLBP, HDX, HECW1, HEG1, HERC2P7,
HEXB, HGS, HHAT, HHIPL2, HIC1, HIGD1AP18, HINT1P1, HIP1, HKDC1, HLA-B, HLA-DPB2, HMGB1P19, HMGB1P44, HMGB3P10, HMGN1P12, HMGN1P15, HMGN1P17, HMGN2P16, HMGN2P30, HNRNPA1P20, HNRNPA1P33, HNRNPMP1, HOMER3, HOXA10, HOXA13,
HOXA9, HOXB2, HOXB6, HOXB8, HOXC13, HOXD10, HOXD11, HOXD12, HOXD13, HOXD3, HOXD4, HOXD8, HOXD9, HPS6, HR, HS3ST3A1, HS3ST3B1, HS3ST5, HS6ST1P1, HSBP1P1, HSD11B1, HSD11B1L, HSD17B14, HSF2BP, HSFX1,
HSFY2, HSFY3P, HSPA13, HSPB3, HSPB6, HSPB8, HSPE1P13, HTR1D, HTR2A, HTR2C, HTR4, HTR7P1, HUS1B, HYAL2, IBSP, ICE2P1, ID1, IDS, IER5L, IFI16, IFI35, IFI44, IFIT3, IFIT5, IFITM10,
IFNA20P, IGFBP3, IGFBP6, IGFBP7, IGFL3, IGFN1, IGHV7-40, IGHVIII-38-1, IGKV1OR1-1, IGKV1OR2-108, IGLVIVOR22-2, IKBIP, IKBKE, IKBKGP1, IL11, IL12A, IL13RA2, IL1RAPL1, IL22RA1, IL31RA, IL34, IL38, IL4I1, IL7R, ILK,
IMMP1LP1, IMPDH1P10, INF2, INKA1, INPP4B, INSYN2A, INSYN2B, IP6K3, IQCE, IQCF2, IQCJ, IQGAP1, IQGAP3, IRF5, IRX1, ISCA1P4, ISLR, ITGA3, ITGA4, ITGA5, ITGA6, ITGA7, ITGA8, ITGAM, ITGB1,
ITGB4, ITGB8, ITGBL1, ITPRID2, JAKMIP2, JAM2, JAM3, JAZF1, JOSD2, JPH2, JPH3, JTBP1, KANK2, KATNAL1, KBTBD11, KCNA1, KCNF1, KCNG2, KCNH1, KCNH3, KCNIP1, KCNIP3, KCNK17, KCNK7, KCNMA1,
KCNN4, KCNQ5, KCNT2, KCNU1, KCTD16, KCTD4, KCTD9P3, KDM5D, KEAP1, KIAA0319, KIAA0930, KIAA1549L, KIAA1755, KIF17, KIF1C, KIF26B, KIF3C, KIF5C, KIFAP3, KIFBP, KIFC3, KIRREL1, KIRREL2, KIRREL3, KISS1,
KIT, KLF14, KLF17P2, KLF2, KLHDC7A, KLHL30, KLHL4, KLK9, KNDC1, KRCC1, KRT13, KRT14, KRT15, KRT16, KRT17P3, KRT17P4, KRT17P7, KRT18P12, KRT18P20, KRT18P33, KRT31, KRT32, KRT34, KRT4, KRT5,
KRT6B, KRT74, KRT77, KRT79, KRT80, KRT81, KRT86, KRT8P26, KRT8P4, KRT8P40, KRT8P43, KRTAP4-1, KRTAP4-16, KRTAP4-9, KRTAP5-11, KRTAP9-12P, L1CAM, LAMA2, LAMC2, LAMP1, LAPTM4A, LASP1, LAT, LAYN, LBH,
LBX1, LCN1, LDLRAD4, LETM2, LFNG, LGALS1, LGALS3BP, LGI3, LHFPL2, LHFPL6, LHX1, LHX2, LHX8, LHX9, LIF, LIMD2, LIMK1, LIMS2, LINC00431, LINGO2, LIPI, LLGL1, LMNA, LMNB2, LMO7,
LMO7DN, LOC102723475, LOX, LOXL1, LOXL2, LOXL4, LPAR1, LRATD2, LRCH2, LRCOL1, LRFN4, LRP1, LRP3, LRRC15, LRRC17, LRRC18, LRRC4, LRRC4B, LRRC73, LRRC8A, LRRC8E, LRRK2, LRRN1, LRRN4, LRRN4CL,
LSM3P4, LTC4S, LTK, LUM, LURAP1, LY6D, LY96, LYARP1, LYNX1, LYPD1, LYPD2, LYPD6, LYPD8, LYST, LZTS1, MAB21L1, MAB21L2, MACF1, MAEA, MAGEA6, MAGEA7P, MALL, MALT1, MAMDC2, MAMLD1,
MAN1B1, MAP1A, MAP1B, MAP1LC3A, MAP1LC3BP1, MAP1LC3C, MAP2K4P1, MAP3K14, MAP3K7CL, MAP6, MAP7D1, MAP9, MAPK8IP1, MAPKAP1, MARCHF4, MARCKSL1P1, MARVELD1, MATN2, MATN3, MB21D2, MBD3, MBNL2, MBOAT7, MC4R, MC5R,
MCCD1P1, MCHR2, MCM2, MCUB, MDFIC, MDGA1, MDH1B, MED15P1, MED15P7, MED28P7, MEGF6, MEIG1, MEIS2, MEIS3, MEIS3P1, MELTF, MEMO1P1, MEPE, MET, METRN, METRNL, MEX3D, MFAP4, MFAP5, MFGE8,
MGAT4B, MGAT5B, MGLL, MICAL2, MICU3, MIPEPP3, MISP, MITF, MIX23P2, MIX23P5, MKRN6P, MKX, MLLT11, MLN, MME, MMP1, MMP10, MMP11, MMP12, MMP13, MMP14, MMP16, MMP19, MMP2, MMP24,
MMP3, MMP9, MN1, MOV10L1, MOXD1, MPP4, MPP7, MPRIP, MRAS, MRC2, MRGPRF, MRPL23, MRPL42P4, MRPL45P1, MRPS10P1, MRPS17P9, MRPS33P4, MRPS6P2, MS4A13, MSANTD3, MSANTD3-TMEFF1, MSC, MTCL1, MTCL3, MTCO1P28,
MTCO2P30, MTCO3P17, MTCO3P2, MTCO3P45, MTCO3P9, MTND1P34, MTND3P23, MTND5P20, MTRNR2L8, MTX1LP, MUC15, MUC22, MVB12B, MVP, MXRA5, MXRA5Y, MXRA7, MYBL1, MYBPH, MYEOV, MYH15, MYH16, MYH2, MYH3, MYH8,
MYH9, MYL1, MYL12A, MYL12AP1, MYL2, MYL3, MYLK, MYLK2, MYMK, MYO1C, MYO5BP1, MYO7B, MYOF, MYOM2, MYOM3, MYZAP, NACAD, NACC2, NAGLU, NALF1, NANS, NAP1L3, NAP1L4P2, NAV1, NAV3,
NBPF21P, NCAM1, NCS1, NDP, NDRG4, NDST3, NDUFA8P1, NDUFB11P1, NDUFB1P1, NDUFB1P2, NDUFB4P1, NDUFB4P10, NDUFB9P2, NECAB2, NECTIN3, NEFL, NEK7, NELL1, NES, NETO1, NEURL1B, NF1P11, NF1P7, NFASC, NFE2L3,
NGB, NGEF, NGF, NGFR, NHERF2, NHS, NIBAN1, NIBAN2, NID1, NIFKP9, NIPAL4, NKAIN1P1, NKX2-2, NKX2-3, NKX2-5, NKX6-1, NKX6-3, NLGN4X, NLGN4Y, NLRP11, NLRP5, NME5, NMNAT2, NMT2, NNMT,
NOG, NOTCH1, NOTCH3, NPAS3, NPM1P13, NPPB, NPY4R, NR1H2, NRG1, NRG2, NRIP3, NRN1, NRP1, NSG2, NSUN7, NT5E, NTF3, NTF6A, NTM, NTMT2, NTN1, NTNG2, NTSR1, NUAK1, NUAK2,
NUCKS1, NUDCD3, NUDT19P3, NUDT19P4, NUDT19P5, NUP210P3, NXPE1, NXPH2, NXT2, NYX, OASL, OAZ1, OBSL1, OCIAD2, ODAD2, ODAD2P1, ODAD3, OGN, OLFM1, OLFML2A, OLFML2B, OLFML3, OLIG2, OLR1, OMD,
OPCML, OPN4, OPTC, OR10Y1P, OR13C3, OR1K1, OR2B4P, OR2C3, OR2S1P, OR4D1, OR4F15, OR4F16, OR4F29, OR51A10P, OR51B2, OR51B4, OR51B5, OR51J1, OR51Q1, OR52D1, OR52P1, OR52T1P, OR55B1P, OR6R2P, OR7A5,
OR7E122P, OR7E13P, OR7E154P, OR7E59P, OR7E7P, ORAI2, OSR1, OSTM1, OTOGL, OVCA2, OXTR, P2RX5, P2RX6, P2RX6P, P3H1, PABPC4L, PADI1, PADI3, PALM, PALM2AKAP2, PALS1, PAMR1, PAPPA2, PAPSS2, PARP10,
PARP3, PARVA, PAX2, PBX3, PCBP4, PCDH10, PCDH18, PCDH7, PCDHA11, PCDHA12, PCDHA14, PCDHA2, PCDHA3, PCDHAC1, PCDHAC2, PCDHB10, PCDHB12, PCDHB14, PCDHB16, PCDHB17P, PCDHB18P, PCDHB19P, PCDHB3, PCDHB4, PCDHB5,
PCDHB6, PCDHB7, PCDHB8, PCDHB9, PCDHGA2, PCDHGA4, PCDHGA9, PCDHGB2, PCDHGB3, PCDHGB7, PCDHGB9P, PCDHGC3, PCDHGC4, PCDHGC5, PCID2, PCLO, PCOLCE, PCP4, PCSK1N, PDCD1LG2, PDCD5P2, PDCL2, PDE10A, PDE1C, PDE6G,
PDF, PDGFC, PDGFD, PDGFRA, PDGFRB, PDHA1P1, PDLIM1P3, PDLIM2, PDLIM7, PDP1, PDXK, PDZD4, PDZRN4, PEA15, PES1P2, PFN1P9, PGA4, PGA5, PGAM1, PGAM1P4, PGGT1BP2, PHB1P21, PHB1P6, PHKG1P2, PHLDA1,
PHLDA3, PHLDB1, PHLDB2, PHTF2, PHYHIP, PID1, PIGCP2, PIGQ, PIGUP1, PIK3CG, PIMREG, PITPNM3, PITX2, PKD1L1, PKD2, PKIG, PKM, PKMP2, PKN1, PKP2, PLA2G12AP1, PLA2G15, PLAAT1, PLAAT4, PLAT,
PLAUR, PLCB3, PLCB4, PLCD3, PLCXD3, PLCZ1, PLD3, PLEC, PLEKHA2, PLEKHO1, PLEKHO2, PLGLA, PLGLB2, PLIN3, PLK2, PLK5, PLOD3, PLPP2, PLPP4, PLPPR3, PLPPR4, PLXDC2, PLXNA1, PLXNA2, PLXNA4,
PLXNB3, PLXND1, PMF1-BGLAP, PML, PMS2P6, PNLDC1, PNMA2, PNMA6A, PNMA6B, PNPLA6, PODNL1, PODXL, POLD2P1, POLHP1, POM121L14P, POMK, POSTN, POTEM, POU3F1, POU3F4, POU4F3, POU5F1P5, PPFIA2, PPME1, PPP1R17,
PPP1R3F, PPP2R1A, PPP2R2B, PPP2R3A, PPP4R1, PRAMEF1, PRAMEF19, PRAMENP, PRDM8, PRDX2P1, PRDX2P3, PRDX3P4, PRELID1P3, PRICKLE2, PRKAG2, PRKAG3, PRKY, PRNP, PRPH, PRR13P1, PRR18, PRR7, PRRX1, PRSS23, PRSS29P,
PRSS33, PRSS35, PRUNE2, PSCA, PSG1, PSG3, PSG4, PSG5, PSG6, PSG7, PSG8, PSG9, PSMA6P1, PSMB4, PSMB8, PSMB9, PSMD14, PSMD2, PSMD4, PSMD4P1, PSORS1C1, PSPHP1, PTBP1P, PTCD2P2, PTCHD3P2,
PTGER4P2, PTGER4P3, PTGFR, PTH1R, PTK7, PTN, PTPN14, PTPN2P2, PTPN5, PTPRCAP, PTPRD, PTPRN, PTPRN2, PTPRR, PTTG1IP, PTX3, PURG, PWP2, PXDC1, PXDN, PYGB, PYGO1, QPCT, QSOX1, RAB11FIP5,
RAB15, RAB32, RAB34, RAB36, RAB39B, RAB42P1, RAB43, RAB9B, RAC1P9, RAC2, RAD18, RAD21L1, RAD23BP3, RAET1L, RAMP1, RAMP3, RANP3, RARRES2, RARRES2P4, RASD2, RASGRF1, RASGRP3, RASSF2, RBBP4P3, RBM24,
RBMS3, RBMY2FP, RBPMS2P1, RCAN1, RCC2P4, REEP2, RELL1, RETREG1, RFKP1, RFLNB, RFTN1, RGS16, RGS21, RGS3, RGS4, RGS5, RGS7, RGS8, RGS9BP, RHBDF2, RHBDL3, RHOBTB1, RHOBTB3, RIC8A, RIN1,
RIN2, RLIMP2, RNASE8, RNASEH1P1, RND3, RNF126P1, RNF135, RNF152P1, RNF182, RNF224, RNLS, ROBO4, ROPN1, ROS1, RPE65, RPEP1, RPEP4, RPL12P29, RPL12P31, RPL12P40, RPL12P48, RPL12P49, RPL17P17, RPL23AP40, RPL23AP68,
RPL23AP90, RPL27P12, RPL29P19, RPL29P23, RPL31P58, RPL34P22, RPL35AP30, RPL35P3, RPL35P6, RPL36AP33, RPL36AP55, RPL39P26, RPL5P13, RPL7AP65, RPL7L1P11, RPL7L1P12, RPL7P14, RPL9P30, RPLP1P11, RPLP1P13, RPLP1P6, RPS12P31, RPS14P4, RPS15AP16, RPS15AP36,
RPS20P15, RPS20P31, RPS21P4, RPS23P5, RPS26P52, RPS29P20, RPS3AP24, RPS3AP3, RPS4Y1, RPS6KA2, RPS6KA4, RPS7P13, RPS9P1, RPSAP24, RPSAP27, RPSAP33, RPSAP41, RPSAP65, RPSAP70, RRAD, RRAGD, RSL24D1P3, RSPO1, RTL3, RTN1,
RTN4R, RTN4RL1, RTP4, RUFY1, RUNX1, RUSC2, RXFP4, S100A11P2, S100A16, S100A2, S100A3, S100A4, S100A5, S100A6, S1PR5, SAA1, SALL1, SAMD11, SAMD9, SAMD9L, SAMM50P1, SAPCD2, SAPCD2P3, SARDH, SARM1,
SBSPON, SCARA3, SCARF2, SCGB1A1, SCHIP1, SCN1B, SCN4B, SCN5A, SCPEP1, SCRN1, SCUBE3, SDAD1P2, SDC1, SDC2, SEBOX, SEC61A1, SELENOM, SEMA3A, SEMA3C, SEMA4F, SEMA5A, SEMA6B, SEPHS2P1, SEPTIN3, SEPTIN7,
SEPTIN9, SERINC4, SERPINB12, SERPINB13, SERPINB7, SERPINE1, SERPINE2, SERPINH1, SERTAD4, SETP12, SETP17, SFRP4, SFTPA1, SFXN3, SGCA, SGCD, SH2D4A, SH2D5, SH2D7, SH3KBP1, SH3PXD2B, SH3RF2, SH3RF3, SH3TC2, SHC1,
SHC2, SHCBP1, SHISA3, SHISA4, SHISAL1, SIGLEC18P, SIGLEC9, SLAMF1, SLAMF8, SLC12A1, SLC15A3, SLC16A2, SLC16A4, SLC16A9, SLC22A17, SLC25A15P4, SLC25A1P5, SLC28A3, SLC29A4, SLC2A10, SLC2A6, SLC34A3, SLC35E1P1, SLC35E4, SLC38A12,
SLC38A4, SLC39A13, SLC39A3, SLC45A1, SLC46A3, SLC47A2, SLC49A4, SLC4A3, SLC5A12, SLC5A4P1, SLC66A1LP, SLC6A2, SLC7A5P1, SLC7A5P2, SLC8A1, SLC9A3, SLC9A9, SLC9D1, SLCO1B1, SLCO1B3, SLCO1B7, SLFN11, SLFN12, SLIT2, SLITRK1,
SMAD6, SMIM17, SMIM21, SMO, SMPD1, SMTNL2, SNAI2, SNCAIP, SNED1, SNN, SNPH, SNRPCP19, SNRPCP3, SNRPGP1, SNRPGP14, SNRPGP18, SNTA1, SNX17, SNX18P4, SNX19P3, SNX21, SNX25P1, SNX31, SNX6P1, SNX7,
SOAT1, SOCS2, SOCS3, SOD3, SORCS1, SORCS2, SORCS3, SOST, SOX11, SOX15, SOX2, SP140, SP7, SPAM1, SPANXA1, SPANXA2, SPANXB1, SPANXC, SPARC, SPATA12, SPDL1, SPDYE22P, SPEG, SPIN1, SPINK6,
SPNS2, SPNS3, SPOCD1, SPOCK1, SPP1, SPRR3, SPSB4, SPTAN1, SPTBN1, SQSTM1, SRD5A1P1, SRGN, SRMS, SRPX, SRRM3, SSC5D, SSNA1, SSPN, SSX7, ST3GAL5, ST6GALNAC3, ST6GALNAC4P1, ST6GALNAC5, ST8SIA2, STAC,
STAM, STAMBPL1, STAP2, STARD3NL, STC1, STEAP3, STK32A, STMN2, SUCNR1, SUMF1, SUMO2P14, SUMO2P16, SUN3, SUPT4H1P1, SURF4, SUSD5, SV2A, SYBU, SYDE1, SYNC, SYNDIG1, SYNE1, SYNGR3, SYT1, SYT11,
SYT14, SYT3, SYTL2, SYTL5, TADA3, TAF9BP2, TAF9P3, TAFA5, TAGLN, TAGLN2, TAP1, TAS1R3, TAS2R2, TAX1BP3, TBC1D2, TBCAP2, TBX20, TBX5, TCEAL5, TCEAL7, TCF19, TCF4, TCIRG1, TCN2, TCTA,
TCTN2, TDO2, TECRP2, TEK, TENM2, TENM3, TENT5B, TEX13C, TGFB1I1, TGFB2, TGIF2LX, TH, THAP12P3, THAP12P8, THAP12P9, THBS2, THOP1, THSD1, THY1, TICAM2, TIMP2, TIMP4, TINAGL1, TK2, TKTL2,
TLE4, TLE5, TLN1, TLN2, TLR3, TLR4, TLR6, TLX2, TM4SF18, TM4SF19, TM4SF19-DYNLT2B, TMCC2, TMCO2, TMEFF1, TMEFF2, TMEM106B, TMEM119, TMEM121, TMEM130, TMEM132A, TMEM151B, TMEM154, TMEM158, TMEM171, TMEM179,
TMEM200A, TMEM203, TMEM204, TMEM237, TMEM244, TMEM248, TMEM255A, TMEM256-PLSCR3, TMEM256P2, TMEM265, TMEM270, TMEM43, TMEM54, TMEM59L, TMEM92, TMPOP1, TMSB10, TMSB15A, TMSB4X, TMSB4Y, TMT1AP1, TMTC1, TNFAIP2, TNFAIP6, TNFRSF11B,
TNFRSF12A, TNFRSF6B, TNFSF12, TNFSF12-TNFSF13, TNFSF18, TNFSF4, TNNC1, TNNT1, TNNT3, TNS3, TNXB, TOR4A, TOX, TPGS1, TPM1, TPM3, TPM4, TPSAB1, TPSB2, TPSG1, TPST1, TPT1P8, TPTE, TRADD, TRAM2,
TRBV8-2, TREH, TREHP1, TREX1, TRGV7, TRGV8, TRIM16, TRIM2, TRIM22, TRIM26BP, TRIM28, TRIM29, TRIM34, TRIM36, TRIM47, TRIM51JP, TRIML1, TRIP6, TRPC3, TRPC4, TSEN15, TSEN34, TSHR, TSHZ3, TSNAX-DISC1,
TSPAN11, TSPAN16, TSPAN2, TSPAN32, TSPAN4, TSPAN8, TSR3, TSSC4, TUBA1A, TUBA3C, TUBB2A, TUBB3, TUBB4A, TUBB4BP7, TUBB6, TUBBP8, TUFT1, TUSC1, TVP23CP1, TWIST1, TWIST2, TWSG1, TXLNB, TXLNGY, TXNRD1,
TXNRD3, TYRP1, UAP1L1, UBA52P3, UBA52P5, UBA7, UBBP2, UBE2D3P3, UBE2Q2P6, UBE2QL1, UBE2S, UBE2V1P9, UBE2V2P2, UBTD1, UCHL1, UCN, UCN2, UGT1A10, UHMK1, UHRF1, ULK2, UNC13D, UNC5A, UNC5C, UNC93B4,
UPK3B, UPK3BP1, UQCRBP2, UQCRHP1, UQCRHP2, USH2A, USP17L4, USP17L6P, USP17L7, USP22, USP40, USP41P, USP9Y, UTY, VAMP5, VANGL2, VASN, VAT1, VAX2, VCAM1, VCAN, VCP, VCX, VDAC1P13, VEGFC,
VIM, VIP, VIT, VMA21, VN1R107P, VN1R7P, VN1R9P, VOPP1, VPS37D, VPS41, VSIG8, VSIR, VSTM2L, WFDC10B, WFDC13, WFS1, WNK3, WNT10A, WNT3A, WNT5A, WNT5B, WNT7A, WNT8A, WNT9A, WWC3,
WWTR1, XIRP2, XKR6, XXYLT1, XYLT2, YBX1P7, YWHAQ, ZBBX, ZBTB18, ZBTB47, ZBTB7C, ZDBF2, ZDHHC1, ZDHHC12, ZDHHC2, ZDHHC20P1, ZFP28, ZFP90, ZFP92, ZFY, ZIC1, ZIC4, ZNF148, ZNF280A, ZNF320,
ZNF347, ZNF358, ZNF365, ZNF462, ZNF469, ZNF488, ZNF583, ZNF625, ZNF668, ZNF71, ZNF730, ZNF736P9Y, ZNF804A, ZNF837, ZNF839P1, ZNF853, ZP1, ZSWIM2
